ethanol metabolic process (GO:0006067)
Saccharomyces cerevisiae, YeastEnrichr library GO Biological Process 2018

Set type: genes annotated to a Gene Ontology biological process

Genes (13):
ARO10 SYM1 NDE1 ADH2 PDC1 ADH1 ADH3 ADH5 ALD4 PDC5 PDC6 NDE2 THI3
